Organism: Gallus gallus
Source: Gene Ontology annotations
Aspect: biological process
Evidence codes: IBA biological aspect of ancestor

Genes annotated directly (1):
- PLEKHO2 (pleckstrin homology domain containing O2): involved in, IBA

GO term: macrophage apoptotic process
Any apoptotic process in a macrophage, a mononuclear phagocyte present in a variety of tissues.
Identifier: GO:0071888
Parent terms: is a inflammatory cell apoptotic process; is a myeloid cell apoptotic process; is a leukocyte apoptotic process
